# intracellular glucose homeostasis

Organism: Nakaseomyces glabratus CBS 138
Source: Gene Ontology annotations
Aspect: biological process
Evidence codes: IEA electronic annotation

A homeostatic process involved in the maintenance of a steady state level of glucose within a cell.

Genes annotated directly: acts upstream of or within, IEA (5):
- CAGL0A04829g
- CAGL0B00726g
- GLK1
- HXK2 (HXK2)
- CAGL0M00682g

Further genes annotated to more specific terms (6):
- CAGL0I08195g
- CAGL0L10230g
- CAGL0K09790g
- SNF3 (glucose sensor)
- CAGL0D03168g
- CAGL0G09020g

Identifier: GO:0001678
Synonyms: cell glucose homeostasis; cellular glucose homeostasis
Parent terms: is a glucose homeostasis; is a intracellular chemical homeostasis
Child terms with annotated genes: cellular response to glucose stimulus (6)
